NOPCHAP1 (Homo sapiens): relations recorded in curated interaction databases

NOPCHAP1 interacts with BMX (IntAct/BioGRID) [PMID 21988832]; CT55 (IntAct/BioGRID) [PMID 26186194, 28514442, 33961781]; DNAJB6 (IntAct/BioGRID) [PMID 26186194, 28514442, 33961781]; EMC2 (IntAct/BioGRID) [PMID 26496610]; EWSR1 (BioGRID) [PMID 24999758]; KBTBD4 (BioGRID) [PMID 33417871]; KPNA1 (IntAct/BioGRID) [PMID 26496610, 33961781]; KPNA2 (BioGRID) [PMID 33961781]; KPNA5 (BioGRID) [PMID 33961781]; KPNB1 (BioGRID) [PMID 35271311]; NAA40 (BioGRID) [PMID 33916271]; NOP58 (BioGRID) [PMID 33961781, 35271311]; PRPF38A (IntAct/BioGRID) [PMID 27173435]; RRP15 (BioGRID) [PMID 35831314]; RUVBL1 (IntAct/BioGRID) [PMID 17643375, 28514442, 28561026, 33961781]; RUVBL2 (BioGRID) [PMID 17643375, 28561026, 33961781, 35271311]; SARS1 (IntAct/BioGRID) [PMID 26186194, 28514442, 33961781]; SMARCAD1 (BioGRID) [PMID 35831314]; SPAG1 (IntAct/BioGRID) [PMID 27173435]; TBC1D23 (IntAct/BioGRID) [PMID 21988832]; TRIM25 (BioGRID) [PMID 29117863]; WASHC2C (BioGRID) [PMID 35831314]; ZCCHC10 (BioGRID) [PMID 33961781]; ZRANB1 (BioGRID) [PMID 35944360].